# oxoacid metabolic process (GO:0043436)

Organism: Saccharomyces cerevisiae
Source: YeastEnrichr library GO Biological Process 2018
Set type: genes annotated to a Gene Ontology biological process

Genes (11):
BDS1, PHO84, PHO87, PHO90, PHO91, PPN1, VPH1, VTC1, VTC2, VTC3, VTC4
